PD086111
Homo sapiens, Probes & Drugs

Targets (12):
- HDAC4 (histone deacetylase 4): cellular pActivity 7.27
- HDAC8 (histone deacetylase 8): biochemical pActivity 5.31; cellular pActivity 5.31
- HDAC10 (histone deacetylase 10): cellular pActivity 7.27
- HDAC9 (histone deacetylase 9): cellular pActivity 7.27
- HDAC2 (histone deacetylase 2): cellular pActivity 7.27
- NCOR2 (nuclear receptor corepressor 2): cellular pActivity 7.21
- HDAC7 (histone deacetylase 7): cellular pActivity 7.27
- HDAC1 (histone deacetylase 1): biochemical pActivity 7.7; cellular pActivity 7.7
- HDAC5 (histone deacetylase 5): cellular pActivity 7.27
- HDAC11 (histone deacetylase 11): cellular pActivity 7.27
- HDAC3 (histone deacetylase 3): biochemical pActivity 7.21
- HDAC6 (histone deacetylase 6): cellular pActivity 7.27
